# Presynaptic Membrane Assembly (GO:0097105)

Organism: Homo sapiens
Source: Enrichr library GO Biological Process 2026
Set type: genes annotated to a Gene Ontology biological process
Resource: http://www.geneontology.org/

Genes (9):
NLGN2, NRXN1, PTEN, IL1RAPL1, NLGN4X, NLGN3, NLGN1, LRP4, PTPRD
